Organism: Rattus norvegicus
Source: Gene Ontology annotations
Aspect: biological process
Evidence codes: IBA biological aspect of ancestor; IEA electronic annotation; ISO sequence orthology; ISS sequence or structural similarity

Genes annotated directly (4):
- Gcsam (germinal center-associated, signaling and motility): involved in, IEA; IBA; ISO
- Cd19 (CD19 molecule): involved in, IEA; ISO
- Fcmr (Fc mu receptor): involved in, ISS; ISO
- Lyn (LYN proto-oncogene, Src family tyrosine kinase): involved in, ISS; IBA; ISO

Further genes annotated to more specific terms (20):
- Cd5 (Cd5 molecule)
- Ptpn6 (protein tyrosine phosphatase, non-receptor type 6)
- Mir18a (microRNA 18a)
- Cd72 (Cd72 molecule)
- Plcl2 (phospholipase C-like 2)
- Mir34a (microRNA 34a)
- Foxp1 (forkhead box P1)
- Cmtm3 (CKLF-like MARVEL transmembrane domain containing 3)
- Fcrl5 (Fc receptor-like 5)
- Stap1 (signal transducing adaptor family member 1)
- Nfam1 (NFAT activating protein with ITAM motif 1)
- Gps2 (G protein pathway suppressor 2)
- Cd81 (Cd81 molecule)
- Prkch (protein kinase C, eta)
- Slc39a10 (solute carrier family 39 member 10)
- Mir19a (microRNA 19a)
- Lpxn (leupaxin)
- Fcgr2b (Fc gamma receptor 2B)
- Cd22 (CD22 molecule)
- Cd300a (Cd300a molecule)

GO term: regulation of B cell receptor signaling pathway
Any process that modulates the frequency, rate or extent of signaling pathways initiated by the cross-linking of an antigen receptor on a B cell.
Identifier: GO:0050855
Synonyms: regulation of B cell receptor signalling pathway; regulation of B lymphocyte receptor signaling pathway; regulation of B lymphocyte receptor signalling pathway; regulation of B-cell receptor signaling pathway; regulation of B-cell receptor signalling pathway; regulation of B-lymphocyte receptor signaling pathway
Parent terms: is a regulation of antigen receptor-mediated signaling pathway
Regulates: regulates B cell receptor signaling pathway
Child terms with annotated genes: negative regulation of B cell receptor signaling pathway (12); positive regulation of B cell receptor signaling pathway (9)
